Louping ill virus envelope protein
Homo sapiens, Enrichr library Virus-Host PPI P-HIPSTer 2020

Set type: human proteins that interact, or are predicted to interact, with a virus or viral protein
Resource: http://phipster.org/

Genes (82):
- PFAS (phosphoribosylformylglycinamidine synthase)
- RAB41 (RAB41, member RAS oncogene family)
- RAB3B (RAB3B, member RAS oncogene family)
- YWHAZ (tyrosine 3-monooxygenase/tryptophan 5-monooxygenase activation protein zeta)
- RAB33B (RAB33B, member RAS oncogene family)
- HRAS (HRas proto-oncogene, GTPase)
- ATM (ATM serine/threonine kinase)
- RAB25 (RAB25, member RAS oncogene family)
- YWHAE (tyrosine 3-monooxygenase/tryptophan 5-monooxygenase activation protein epsilon)
- RAB22A (RAB22A, member RAS oncogene family)
- RAD23B (RAD23 nucleotide excision repair protein B)
- VCP (valosin containing protein)
- RAB6A (RAB6A, member RAS oncogene family)
- RAB36 (RAB36, member RAS oncogene family)
- DNAJC27 (DnaJ heat shock protein family (Hsp40) member C27)
- RAB11A (RAB11A, member RAS oncogene family)
- APP (amyloid beta precursor protein)
- FN1 (fibronectin 1)
- RAC1 (Rac family small GTPase 1)
- HSP90AB1 (heat shock protein 90 alpha family class B member 1)
- SFN (stratifin)
- SRC (SRC proto-oncogene, non-receptor tyrosine kinase)
- RAB7A (RAB7A, member RAS oncogene family)
- CD8A (CD8 subunit alpha)
- RAB5B (RAB5B, member RAS oncogene family)
- RAB1B (RAB1B, member RAS oncogene family)
- RAB3A (RAB3A, member RAS oncogene family)
- GRK2 (G protein-coupled receptor kinase 2)
- EZR (ezrin)
- VCAM1 (vascular cell adhesion molecule 1)
- UBD (ubiquitin like modifier D)
- LILRB1 (leukocyte immunoglobulin like receptor B1)
- HSPA4 (heat shock protein family A (Hsp70) member 4)
- HSPA8 (heat shock protein family A (Hsp70) member 8)
- STAT1 (signal transducer and activator of transcription 1)
- FKBPL (FKBP prolyl isomerase like)
- ARHGEF4 (Rho guanine nucleotide exchange factor 4)
- RAB31 (RAB31, member RAS oncogene family)
- RAB33A (RAB33A, member RAS oncogene family)
- CDC42 (cell division cycle 42)
- RPL13 (ribosomal protein L13)
- RAB26 (RAB26, member RAS oncogene family)
- KRAS (KRas proto-oncogene, GTPase)
- B2M (beta-2-microglobulin)
- STAT3 (signal transducer and activator of transcription 3)
- RAB6B (RAB6B, member RAS oncogene family)
- MSN (moesin)
- KIR3DS1 (killer cell immunoglobulin like receptor, three Ig domains and short cytoplasmic tail 1)
- EGFR (epidermal growth factor receptor)
- YWHAG (tyrosine 3-monooxygenase/tryptophan 5-monooxygenase activation protein gamma)
- RAB4A (RAB4A, member RAS oncogene family)
- ESR1 (estrogen receptor 1)
- NRAS (NRAS proto-oncogene, GTPase)
- PSME2 (proteasome activator subunit 2)
- ARF6 (ARF GTPase 6)
- ITGA4 (integrin subunit alpha 4)
- BRCA1 (BRCA1 DNA repair associated)
- VARS1 (valyl-tRNA synthetase 1)
- GRB2 (growth factor receptor bound protein 2)
- CD4 (CD4 molecule)
- PSME3 (proteasome activator subunit 3)
- PSMD12 (proteasome 26S subunit, non-ATPase 12)
- CTNNB1 (catenin beta 1)
- RAB8B (RAB8B, member RAS oncogene family)
- RAB5C (RAB5C, member RAS oncogene family)
- RAB11B (RAB11B, member RAS oncogene family)
- RAB27A (RAB27A, member RAS oncogene family)
- SQSTM1 (sequestosome 1)
- YWHAH (tyrosine 3-monooxygenase/tryptophan 5-monooxygenase activation protein eta)
- YWHAB (tyrosine 3-monooxygenase/tryptophan 5-monooxygenase activation protein beta)
- RAB3C (RAB3C, member RAS oncogene family)
- ELAVL1 (ELAV like RNA binding protein 1)
- RAB21 (RAB21, member RAS oncogene family)
- RHOB (ras homolog family member B)
- YWHAQ (tyrosine 3-monooxygenase/tryptophan 5-monooxygenase activation protein theta)
- UBC (ubiquitin C)
- RAB5A (RAB5A, member RAS oncogene family)
- PLEC (plectin)
- RHOT2 (ras homolog family member T2)
- SUMO2 (small ubiquitin like modifier 2)
- RAB1A (RAB1A, member RAS oncogene family)
- LILRB2 (leukocyte immunoglobulin like receptor B2)
